Organism: Homo sapiens
Source: ChEA3 tissue library, muscle
Content: genes co-expressed with the factor in samples of this tissue

Co-expressed genes (300):
HAUS2, MCM8, INSL6, SPATA33, ANKRD20A5P, SETMAR, FIRRM, CAPS2, FAM111B, RP11-515E23.1, POLR1G, TUNAR, MTBP, SKA1, ESCO2, RP11-507M3.1, ZNF620, MTO1, ACTR3B, SRARP, CCDC150, LINC00680, CNDP1, SLC35F4, CFAP92,
CENPL, CCDC144NL, SNTG1, MED9, RP11-266L9.1, TRUB2, LILRA2, WDR89, SIGLEC10, ANKRD18DP, TPTE2P2, MTHFD2L, C12orf60, MAPKAPK5, CFAP47, CRPPA, ZNF583, ZNF19, PDE12, BRI3BP, CC2D2B, SLC22A25, RP11-44F14.1, ZNF200, MMS22L,
MACROD2, CHRM5, GRM6, FAM47E, WDR12, HAUS3, ANKRD18B, SLC24A4, KIAA2012, ZNF527, USP37, POLR1HASP, ZNF765, ZNF564, ZNF776, CECR7, PDE6A, DGCR5, SCG3, SLC26A8, TPTE, ASCC1, AC005281.1, WBP2NL, PATE4,
ZGRF1, CTD-2026D20.3, STK33, RP11-15B24.5, ZNF493, SCLY, RP1-76C18.1, DFFB, MCPH1, ZNF799, TMEM192, DNAAF1, NUP43, CEP128, CCDC148, SSTR2, AKR1B15, XRCC2, FBXO48, SFXN2, RBL1, MRPS5, RP11-726G1.1, DCDC1, KIF4B,
TPTE2, RP11-755J8.1, ZNF850, SPTLC3, TPH2, PRDM7, UNC80, TCAM1P, MKRN3, ACSL6, KIF6, CYB5R5, RP11-74M13.4, RP11-504P24.3, RP11-646I6.3, FBXO43, ZNF529, OLA1P3, SCIMP, EFCAB3, AC005176.2, RNFT2, SERTAD4BP, PDZD9, LRRTM4,
NPAP1, EXOSC2, ZNF569, HNRNPA1P54, TEX15, LRRC77P, OAZ3, ZNF519, HLA-L, GOLGA6L22, ZYG11A, PACRGL, GXYLT1P4, DPY19L2P2, UTS2B, ZNF480, MTPAP, MUCL3, GLB1L3, CYB5R4, DNAH6, AC008072.1, GPR37L1, TTL, ZNF419,
SMIM8, KATNAL2, DLEU1, POLQ, FANCM, FBXO24, PUS7L, TMEM161B, RPL23AP87, LINS1, CCNYL2, OR7D2, ZNF549, PGM5P2, RP11-307A17.2, ZNF383, RDH16, L2HGDH, AFG2A, CEP43, RP3-454G6.2, EFCAB11, SNX18P3, SLC6A20, PDP2,
ANKRD20A3P, CTB-95D12.1, RP11-455G16.1, ZNF835, CALB1, HYKK, RP11-58E21.1, TBC1D31, MCF2L2, TPTEP1, ZNF891, RP11-308D16.2, REDIC1, SULT1C5P, MZB1, ORC4, FOXL2NB, IQCF3, ZNF780A, RP11-10O17.1, CCDC30, IGFL4, RHOH, RHEX, BP-2189O9.2,
ZNF44, ORC2, DMAC2L, PAH, ACSM2B, FAM3B, FAM227B, SLC25A40, TTC34, FAM221A, ZNF778, DNTTIP2, AOX2P, CDK4P1, DUSP19, AL023806.1, DELEC1, ZNF773, GLYATL1, HINFP, RSU1P2, SLC14A2, ZNF426, SLC19A4P, CCDC125,
ORC6, DET1, ANKRD20A8P, BX004987.1, STK3, CTD-2554C21.2, OFCC1, XX-CR54.1, ASRGL1, CEACAM22P, ZC3H12D, EIF4E, FAM228B, SGO1, TMC2, ZNF670-ZNF695, DPH6, LCLAT1, FGF13, ZNF793, ACSM2A, MGAT4C, GRK7, STPG2, OPA3,
GEN1, CEP97, NXNL2, SPINK9, RP11-680E19.1, RP11-226E21.4, FAM153B, ZNF100, CTD-2311M21.2, ZBTB3, ZNF713, NUDT6, AC136289.1, IYD, RP11-286N22.8, RPS6KA5, ANKEF1, ABRAXAS1, AP4B1, FRRS1L, CPHL1P, EDRF1, CWF19L1, TXK, HSD17B2,
ZNF788P, TESPA1, TCEANC, NANOGP1, LILRB4, RP11-465B22.3, ZNF812P, CLVS2, NOS2P3, AIPL1, POTEC, HELB, FRK, GOLGA2P11, STPG4, KPNA5, GALR1, ALG10B, FHAD1, ZNF844, SCN1A, TEX9, SLC35E3, FAM9B, ZNF26

Transcription factor: ZNF530 (zinc finger protein 530)
